# RP11-327F22.4

Organism: Homo sapiens
Source: miEAA, NPInter mature

microRNAs (1):
- hsa-miR-532-3p
